Organism: Bos taurus
Source: Gene Ontology annotations
Aspect: biological process
Evidence codes: IBA biological aspect of ancestor; IEA electronic annotation

Genes annotated directly (2):
- CD177 (CD177 molecule): involved in, IBA
- ITGAM (integrin subunit alpha M): involved in, IEA

GO term: positive regulation of neutrophil degranulation
Any process that activates or increases the frequency, rate or extent of neutrophil degranulation.
Identifier: GO:0043315
Synonyms: positive regulation of neutrophil granule exocytosis; up regulation of neutrophil degranulation; up-regulation of neutrophil degranulation; upregulation of neutrophil degranulation
Parent terms: is a positive regulation of myeloid leukocyte mediated immunity; is a positive regulation of leukocyte degranulation; is a regulation of neutrophil degranulation; is a positive regulation of immune response
Regulates: positively regulates neutrophil degranulation
